Organism: Candida albicans SC5314
Source: Gene Ontology annotations
Aspect: molecular function
Evidence codes: IBA biological aspect of ancestor; IEA electronic annotation; IMP mutant phenotype

Genes annotated directly (7):
- SDS22 (type 1 protein phosphatase-activating protein): enables, IMP PMID:27328280; IEA
- SHP1: enables, IMP PMID:22542681
- SAP155: enables, IMP PMID:31921090; IBA
- CCH1 (Cch1p): enables, IMP PMID:19755168
- MID1 (Mid1p): enables, IMP PMID:19755168
- SPO7: enables, IEA
- SAP190: enables, IMP PMID:31921090; IBA

Genes annotated directly: enables, IBA (5):
CAALFM_C501260WA, CDC55, PSY4, TAP42, TPD3

Further genes annotated to more specific terms (12):
- CAALFM_C114190CA (type 1 protein phosphatase-activating protein)
- CAALFM_C114350WA (type 1 protein phosphatase-activating protein YPI1)
- CAALFM_C302920WA
- CAALFM_C303830WA (peptidylprolyl isomerase)
- CAALFM_C402860WA (uncharacterized protein)
- CNB1 (calcineurin regulatory subunit B)
- PSY2 (Psy2p)
- RCN1 (Rcn1p)
- RRD1 (peptidylprolyl isomerase)
- RTS1
- SDS24 (Sds24p)
- TIP41 (Tip41p)

GO term: protein phosphatase regulator activity
Binds to and modulates the activity of a protein phosphatase.
Identifier: GO:0019888
Parent terms: is a phosphatase regulator activity
Child terms with annotated genes: protein phosphatase inhibitor activity (5); calcium-dependent protein serine/threonine phosphatase regulator activity (2); protein phosphatase activator activity (6)
